Gene list: PMC6627005-mmc2.xlsx-BM Up 1 5-Gene
Species: Homo sapiens
Database: Enrichr library Rummagene signatures
Study: PMC6627005
Set type: gene sets mined from supplementary tables of open-access papers
Resource: https://rummagene.com/

Labelled up (939):
ABCA13, ABCA4, ABCD2, ABHD15, ABR, ABRAXAS1, ACADSB, ACP3, ACR, ACRBP, ACSL1, ADAMTS3, ADAMTS7, ADGB, ADGRE1, ADGRG3, AFAP1, AFP, AGER, AGPS, AHR, ALCAM, ALDH4A1, ALKBH4, ALKBH6,
ALOX5, ALPK1, AMDHD2, AMT, AMZ1, ANKRD44, ANKRD50, ANKRD54, ANKRD9, ANO10, ANO6, ANO8, ANTKMT, ANXA1, AOAH, AP1S2, AP3M1, APEH, APOC1, APOLD1, APTX, ARAP2, ARHGAP6, ARHGAP8, ARHGEF9,
ARID3A, ARID5A, ARL3, ARL8A, ARMC2, ARSB, ART4, ARX, ASB1, ASB14, ASIC1, ATF3, ATOX1, ATP8B1, ATP8B4, ATRN, ATRNL1, AXDND1, B3GNT8, B4GALNT2, B4GAT1, BACH2, BASP1, BAX, BBS1,
BBS9, BCAS1, BCAS3, BCL2L14, BEND5, BEND6, BET1L, BIN1, BMF, BPNT1, BRDT, BRSK1, BTG1, BTNL9, C3, CADM3, CADPS2, CALR3, CAMKK1, CARD11, CASK, CASP6, CASS4, CCDC142, CCDC32,
CCDC63, CCDC78, CCL2, CCL4, CCL4L1, CCL4L2, CCL5, CCM2L, CCNG1, CCNJ, CCPG1, CCR1, CCR5, CCR9, CCRL2, CD177, CD180, CD226, CD244, CD274, CD28, CD300LD, CD38, CD3E, CD48,
CD52, CD53, CD69, CD79A, CDC42BPG, CDC42EP4, CDK5, CDKN1A, CEACAM1, CEACAM5, CEACAM6, CEACAM7, CEBPD, CEBPE, CELF3, CEP126, CEP162, CEP20, CEP85L, CERS6, CFAP36, CFAP54, CFLAR, CFP, CHL1,
CHMP2A, CHRNE, CHSY3, CIAO2B, CITED2, CITED4, CLCN2, CLCN5, CLCN6, CLDND2, CLEC12A, CLEC16A, CLEC1B, CLEC4D, CLEC4E, CLEC5A, CLEC9A, CLNK, CLPX, CMPK2, CMTM6, CMTM8, CMYA5, CNDP2, CNIH1,
CNR2, CNRIP1, CNTN3, COA4, COL28A1, COL5A1, COL9A3, COMMD1, COPRS, COQ10A, COX15, CPA3, CPEB2, CPEB3, CPED1, CPM, CPNE1, CRADD, CRISP3, CRISPLD2, CROCC, CSF1, CSF3R, CSMD3, CSNK1G1,
CSRP2, CST7, CTSF, CTSG, CTSZ, CUBN, CX3CL1, CXCR2, CXCR3, CYBA, CYBB, CYP26C1, CYP4B1, DCLRE1C, DCST1, DDAH2, DDX51, DEDD2, DGAT2, DGKI, DGKK, DHRS3, DHRS7, DIABLO, DIO2,
DIRAS2, DLG2, DMAP1, DMKN, DNAH12, DNAH6, DNAL1, DNASE1L1, DNHD1, DNM3, DOCK10, DOCK9, DOHH, DOK3, DOP1A, DPCD, DPF3, DPT, DRAM1, DRC9, DSP, DTNA, DTX2, DTX4, DUSP10,
DXO, DYNLT2B, EBF1, ECHDC1, EDA2R, EDARADD, EDEM1, EFCAB5, EHHADH, ELANE, ELOVL7, EMC3, EML6, ENAH, ENC1, ENPP1, ENTPD3, EOGT, EPHX1, ETS1, EVI2A, EVL, F10, F2RL2, FAABTP,
FAAP100, FADS3, FAM110C, FAM114A1, FAM181B, FAM216A, FAM221A, FAM234A, FAM3B, FAR2, FARP1, FAS, FCER1A, FCGRT, FCRL1, FCRL2, FCSK, FECH, FFAR2, FGD3, FGL2, FGR, FHL1, FHOD1, FMO1,
FMO5, FNDC3B, FOXP2, FUCA2, FZD7, GABARAPL2, GALE, GALM, GALNS, GALNT3, GAPDHS, GAPT, GAS7, GCH1, GCNT4, GCSAM, GDA, GFOD1, GFRA2, GFUS, GGACT, GGTA1, GK5, GLA, GLYCTK,
GNGT2, GNPTG, GPC1, GPC2, GPC4, GPR141, GPR15, GPR160, GPR19, GPRC5C, GRAP, GRAP2, GRAPL, GRB2, GRIA3, GRIN3A, GRM1, GSN, GSTK1, GSTM1, GSTM5, GUCY1A1, H4C1, H4C11, H4C12,
H4C13, H4C14, H4C15, H4C16, H4C2, H4C3, H4C4, H4C5, H4C6, H4C8, H4C9, HAAO, HACL2, HAGH, HAL, HARS2, HAVCR2, HCST, HDAC4, HDC, HECA, HECTD2, HINT3, HOMEZ, HP,
HPGD, HPR, HPS6, HS6ST2, HSD11B1, HSDL2, HSPBAP1, HVCN1, ICA1L, ICOS, ICOSLG, ID2, IFI44, IGF1, IGSF10, IGSF6, IKBKE, IKZF3, IL13RA1, IL18R1, IL18RAP, IL1R1, IL1R2, IL20RA, IL2RA,
IL2RB, IL2RG, IL36R, IL7R, ILKAP, INPP5B, IQGAP2, IRAG1, IRF7, ITGA1, ITGA2, ITGAL, ITGAM, ITGB3, ITGB4, ITPR1, ITPR2, ITPRID2, JAML, JCHAIN, JPH1, JUN, JUNB, KBTBD7, KCNA3,
KCNH7, KCNIP3, KCNJ15, KCNJ2, KCNJ5, KCNK12, KCNQ3, KDM7A, KDR, KIAA1217, KIF17, KIFC1, KLF2, KLF7, KLHL21, KLHL24, KLHL32, KLK8, KRCC1, KREMEN1, KRT80, L3MBTL2, LCA5, LCA5L, LCN2,
LCORL, LFNG, LGALS3, LGR5, LIN28A, LINS1, LIPH, LIX1L, LMBRD2, LPAR4, LPCAT2, LRG1, LRP1, LRP11, LRRC18, LRRC27, LRRC42, LRRC71, LRRC74B, LRRC8E, LSM10, LTB4R, LYPD6B, LYRM7, LYSMD1,
M1AP, MACROD2, MAD2L1BP, MAD2L2, MAGI2, MAGOHB, MAML3, MAP2, MAP3K5, MAP3K6, MCEMP1, MCOLN1, MCU, MCUR1, MED20, MED26, MEFV, MEI4, MEST, MEX3B, MGAM, MIEF2, MILR1, MITF, MLIP,
MLYCD, MNDA, MOCOS, MOK, MPO, MPPE1, MREG, MROH1, MRPL21, MRPL30, MRPL44, MS4A1, MS4A3, MSR1, MSRB1, MSRB2, MTERF1, MTG1, MTHFS, MTRF1, MTUS1, MTX1, MUC5B, MUS81, MXD3,
MYDGF, MYL11, MYLK3, MYO1F, NABP1, NAT9, NAV1, NCAM1, NCAM2, NCF1, NCF1B, NCF1C, NDUFA3, NDUFS5, NEDD4L, NEDD9, NEUROD4, NFKBID, NFKBIE, NFKBIZ, NHSL2, NIBAN3, NKAPL, NKG7, NLRC3,
NLRC4, NLRP3, NME6, NME7, NMRK1, NMRK2, NOTCH1, NPRL3, NR4A2, NR6A1, NRG1, NRG2, NRGN, NRP2, NUCB2, NUDT12, NUDT22, NUP42, NXPE2, NXPH1, OGFRL1, OLR1, OMP, OPRM1, OPTN,
ORM1, ORM2, OSBPL5, OSM, OTOGL, OTULINL, P2RY6, P3H1, PACRGL, PAFAH1B3, PARM1, PAX5, PCDH7, PCED1B, PCGF1, PCLO, PCYT1B, PDCD1LG2, PDE1C, PDE2A, PDE4B, PDE4D, PDE5A, PDGFC, PDGFRB,
PDLIM5, PEF1, PEX13, PEX26, PGLYRP1, PGR, PHF24, PHF5A, PHKA1, PHYH, PI4K2A, PIGF, PIK3AP1, PIK3R6, PILRB, PIM2, PIP4K2A, PKD1L3, PKMYT1, PLAC8, PLBD2, PLCD4, PLD4, PLEK, PLEKHM1,
PLK2, PLS1, PLSCR1, PLXNB3, PMEL, PNPLA1, PODNL1, POLR2I, POLR2J, POLR2J2, POLR2J3, POLR3A, POLRMT, POMT1, POU2AF1, POU2F2, PPBP, PPM1E, PPM1F, PPP1R13L, PPP1R16A, PPP2R5D, PPP3CC, PPT1, PRDM1,
PRDX5, PRICKLE3, PRKCA, PRKCZ, PRKX, PRKY, PROM1, PROS1, PROX2, PRRC1, PRRG1, PRSS57, PRUNE2, PSAP, PSG1, PSG3, PSG4, PSG6, PSG7, PSG8, PSG9, PTCD1, PTGS2, PWWP3B, PXK,
PYHIN1, RAB19, RAB24, RAB27B, RAB36, RAB4A, RAB5A, RAB7B, RABL3, RAD51C, RAG1, RAG2, RANBP3L, RAPGEF3, RAPH1, RAPSN, RASGRP3, RASIP1, RBFOX1, RBM11, RBM4, RBMS1, RBSN, RCSD1, REEP3,
REL, RELT, RGCC, RGS1, RGS10, RGS2, RHOJ, RIGI, RILPL2, RNASEH1, RNASEH2C, RNF144B, RNF150, RNF207, RNLS, ROBO3, ROPN1L, RORC, RPS6KA2, RRP9, RSPH4A, RSPH9, RTN4RL1, RUFY4, RUNX1T1,
RUSC1, S100A10, S100A11, S100A4, S100A8, S1PR2, SATB1, SCIN, SCN11A, SCN3B, SCYL1, SDC4, SELE, SELL, SEMA6B, SEMA6D, SEPHS2, SERPINE2, SFT2D3, SGF29, SGMS2, SGPP2, SGSM2, SH2B2, SH3RF1,
SH3TC1, SHANK2, SHE, SIAE, SIK1, SIPA1, SLAMF7, SLC15A2, SLC16A10, SLC24A3, SLC25A29, SLC25A44, SLC26A9, SLC28A2, SLC2A8, SLC31A2, SLC35B2, SLC35D3, SLC40A1, SLC43A2, SLC4A1, SLC5A11, SLC61A1, SLC67A1, SLC6A9,
SLC7A8, SLC9A7, SLCO3A1, SLCO4C1, SLIT2, SLPI, SLX1A, SLX1B, SMAD1, SMIM19, SMIM3, SNAP47, SNX20, SNX31, SNX7, SOCS1, SORL1, SOX5, SPA17, SPAG17, SPAG6, SPATA1, SPATA6, SPATA7, SPECC1,
SPEF2, SPIN4, SPNS1, SPR, SPRY2, SPTBN1, SPTY2D1, SQOR, SRCIN1, SRGAP1, SRGAP2, SRP19, ST6GALNAC5, ST8SIA1, ST8SIA4, ST8SIA6, STIM2, STIMATE, STING1, STOML2, STX18, STX8, SUN2, SUOX, SUSD6,
SYNPO, SYS1, SYTL2, SYVN1, TACO1, TAGLN, TAPBP, TBC1D2, TBC1D30, TCF7, TCN2, TCP11, TECPR1, TERB1, TESPA1, TET2, TEX264, TG, TGM3, THBD, THEMIS2, THSD7B, TIAM2, TIFAB, TJP1,
TLE3, TLR3, TLR7, TLR8, TLR9, TM6SF1, TMC8, TMEM106A, TMEM144, TMEM18, TMEM209, TMEM220, TMEM243, TMEM258, TMEM39B, TMEM51, TMEM52B, TMEM74B, TMEM86A, TMEM9B, TMIGD3, TMTC2, TNNT1, TOX, TRAPPC1,
TRAPPC2L, TREM2, TRIAP1, TRIM16, TRIM16L, TRIM2, TRIM47, TRIM68, TRIM7, TRIM9, TRPS1, TSPAN2, TSPO, TTC21A, TTN, TUBA1A, TUBA8, TULP4, TXLNB, TXNRD3, TYK2, UBA5, UBAP1, UBASH3A, UBE2H,
UBE2T, UBLCP1, UNC93B1, UROS, USP18, USP21, USP35, USP41P, VAMP1, VANGL1, VARS2, VLDLR, VPREB3, VPS33A, VPS37C, VSIG10, VSIG10L, WBP1, WDPCP, WNT2B, XAF1, XDH, YIPF2, ZBTB42, ZCCHC14,
ZCCHC24, ZCWPW1, ZDHHC7, ZFAND5, ZFHX3, ZFP3, ZFP36, ZFP69, ZNF219, ZNF250, ZSCAN25, ZSWIM1, ZSWIM8, ZYX
